# heart trabecula morphogenesis

Organism: Rattus norvegicus
Source: Gene Ontology annotations
Aspect: biological process
Evidence codes: IEA electronic annotation; ISO sequence orthology; ISS sequence or structural similarity

The process of shaping a trabecula in the heart. A trabecula is a small, often microscopic, tissue element in the form of a small beam, strut or rod, which generally has a mechanical function. Trabecula are usually but not necessarily, composed of dense collagenous tissue.

Genes annotated directly (8):
- Nfatc1 (nuclear factor of activated T-cells 1): acts upstream of or within, ISO
- Sos1 (SOS Ras/Rac guanine nucleotide exchange factor 1): acts upstream of or within, ISO
- Bmp7 (bone morphogenetic protein 7): involved in, IEA; ISO
- Notch1 (notch receptor 1): involved in, IEA; ISO
- S1pr1 (sphingosine-1-phosphate receptor 1): involved in, ISS; IEA; ISO
- Nog (noggin): involved in, ISO
- Bmp5 (bone morphogenetic protein 5): involved in, IEA; ISO
- Tgfbr3 (transforming growth factor beta receptor 3): involved in, ISO

Further genes annotated to more specific terms (28):
Hey2, Tgfbr1, Foxh1, Med1, Bmpr1a, Chd7, Rbp4, Nrg1, Rbpj, Ccm2l, Tgfb2, Eng, Fkbp1a, Cav3, Ube4b, Hey1, Adamts1, Smarca4, Adgrg6, Ovol2, Egln1, Dll4, Fhl2, Tek, Nkx2-5,
Srf, Bmp10, Heg1

Identifier: GO:0061384
Parent terms: is a trabecula morphogenesis
Child terms with annotated genes: ventricular trabecula myocardium morphogenesis (17); heart trabecula formation (15)
